Abnormal Gas Homeostasis MP:0003948
Mus musculus, Enrichr library MGI Mammalian Phenotype Level 4 2024

Set type: genes associated with a phenotype
Resource: http://www.informatics.jax.org/

Genes (11):
- Ncor2 (nuclear receptor co-repressor 2)
- Agpat2 (1-acylglycerol-3-phosphate O-acyltransferase 2)
- Pnpla2 (patatin-like phospholipase domain containing 2)
- Cbl (Cbl proto-oncogene)
- Nr2c2 (nuclear receptor subfamily 2, group C, member 2)
- Tlr4 (toll-like receptor 4)
- Oma1 (OMA1 zinc metallopeptidase)
- Gnas (GNAS complex locus)
- Edn2 (endothelin 2)
- Helz2 (helicase with zinc finger 2, transcriptional coactivator)
- Adipoq (adiponectin, C1Q and collagen domain containing)
